# PMC2971463__F3

Organism: Homo sapiens
Source: Harmonizome dataset PFOCR Pathway Figure Associations 2023
Set type: pathway

SLIT/ROBO pathway: a regulator of cell function with implications for the reproductive system (Pathway Figure Optical Character Recognition, )

Genes (7):
CXCR4, DCC, GRB2, GSK3B, HGF, MET, PI3

Study: PMC2971463
Link: https://pfocr.wikipathways.org/figures/PMC2971463__F3.html
